GO term: social behavior
Species: Gallus gallus
Database: Gene Ontology annotations
Description: Behavior directed towards society, or taking place between members of the same species. Occurs predominantly, or only, in individuals that are part of a group.
Identifier: GO:0035176
Synonyms: social behaviour
Parent terms: is a behavior; is a biological process involved in intraspecies interaction between organisms
Aspect: biological process
Evidence codes: IEA electronic annotation; IMP mutant phenotype

Genes annotated directly (1):
- ADCYAP1 (adenylate cyclase activating polypeptide 1): involved in, IMP PMID:15518899

Genes annotated directly: involved in, IEA (10):
ATXN1 ATXN1L SHANK2 OXTR CNTNAP2 EN1 KCNQ1 GRP TREM2 EIF4EBP2
